Organism: Homo sapiens
Source: DisGeNET, all sources
Class: Sign or Symptom

Score 0.3 or more (1):
- HOMER1 (homer scaffold protein 1)

Score 0.1 to 0.3 (5):
CACNA1A CPOX SON CLN6 DNAJC5

Score below 0.1, mostly text-mined (8):
- CCKAR (cholecystokinin A receptor)
- ADA (adenosine deaminase)
- NRG1 (neuregulin 1)
- CFP (complement factor properdin)
- ATXN7 (ataxin 7)
- SLC6A3 (solute carrier family 6 member 3)
- SKAP2 (src kinase associated phosphoprotein 2)
- FOXP2 (forkhead box P2)

Disease: Hallucinations, Auditory
UMLS: C0233762
